Organism: Schizosaccharomyces pombe
Source: Gene Ontology annotations
Aspect: biological process
Evidence codes: IDA direct assay

Genes annotated directly (3):
- rad51 (RecA family recombinase RAD51): involved in, IDA PMID:29323270
- sfr1 (DNA recombination mediator Sfr1): involved in, IDA PMID:29323270
- swi5 (protein Swi5): involved in, IDA PMID:29323270

Further genes annotated to more specific terms (3):
meu13 mcp7 dmc1

GO term: meiotic strand invasion
The cell cycle process in which the nucleoprotein complex (composed of the broken single-strand DNA and the recombinase) searches and identifies a region of homology in intact duplex DNA. The broken single-strand DNA displaces the like strand and forms Watson-Crick base pairs with its complement, forming a duplex in which each strand is from one of the two recombining DNA molecules. This occurs during meiosis.
Identifier: GO:0000708
Parent terms: is a DNA strand invasion; is a meiosis I cell cycle process
Child terms with annotated genes: meiotic strand invasion involved in reciprocal meiotic recombination (3)
